# chondrocyte development (GO:0002063)

Organism: Homo sapiens
Source: miEAA, GO Annotations indirect mature

microRNAs (72):
hsa-let-7a-5p, hsa-miR-100-3p, hsa-miR-100-5p, hsa-miR-103a-2-5p, hsa-miR-106b-5p, hsa-miR-124-3p, hsa-miR-125b-1-3p, hsa-miR-125b-5p, hsa-miR-128-3p, hsa-miR-129-5p, hsa-miR-1304-3p, hsa-miR-130a-3p, hsa-miR-135a-5p, hsa-miR-135b-5p, hsa-miR-153-3p, hsa-miR-17-5p, hsa-miR-181a-5p, hsa-miR-181b-5p, hsa-miR-181c-5p, hsa-miR-181d-5p, hsa-miR-192-5p, hsa-miR-193b-3p, hsa-miR-19a-3p, hsa-miR-19b-3p, hsa-miR-20a-5p,
hsa-miR-20b-5p, hsa-miR-21-5p, hsa-miR-215-5p, hsa-miR-218-5p, hsa-miR-22-3p, hsa-miR-26b-5p, hsa-miR-27a-3p, hsa-miR-27b-3p, hsa-miR-302b-5p, hsa-miR-302c-3p, hsa-miR-302d-5p, hsa-miR-3136-5p, hsa-miR-3147, hsa-miR-32-5p, hsa-miR-335-5p, hsa-miR-339-5p, hsa-miR-3615, hsa-miR-4425, hsa-miR-4439, hsa-miR-452-5p, hsa-miR-4635, hsa-miR-4668-3p, hsa-miR-4676-3p, hsa-miR-4691-5p, hsa-miR-4693-5p,
hsa-miR-4705, hsa-miR-4716-5p, hsa-miR-4772-3p, hsa-miR-490-5p, hsa-miR-516a-3p, hsa-miR-519d-3p, hsa-miR-548c-3p, hsa-miR-550b-3p, hsa-miR-5585-3p, hsa-miR-605-5p, hsa-miR-6736-3p, hsa-miR-6787-3p, hsa-miR-6792-3p, hsa-miR-6800-3p, hsa-miR-6890-3p, hsa-miR-7-5p, hsa-miR-892c-3p, hsa-miR-92a-3p, hsa-miR-92b-3p, hsa-miR-93-3p, hsa-miR-93-5p, hsa-miR-943
